Organism: Danio rerio
Source: Gene Ontology annotations
Aspect: cellular component
Evidence codes: IBA biological aspect of ancestor

Genes annotated directly (1):
- uvrag (UV radiation resistance associated gene): is active in, IBA

Further genes annotated to more specific terms (240):
abca2, abca5, abcb6a, abcb6b, abcb9, abhd6a, abhd6b, ada, ank2a, ank2b, ank3a, ank3b, ap5m1, ap5s1, arl8a, arl8ba, arl8bb, arsa, arsg, arsk, atp6ap2, atp6v0d1, atp6v1ab, atraid, b2m,
b2ml, borcs5, borcs7, borcs8, bri3, ccz1, cd68, chid1, clcn3, clcn5a, clcn6, cln5, ctso, cubn, cyb561a3a, cyb561a3b, depdc5, dpp7, dram2a, dram2b, elapor1, epd, epdl1, epdl2, eva1ab,
fgf8a, fnip1, fnip2, fyco1a, gaa, galca, galcb, galns, gba1, gla, glmp, gnsb, gpr137ba, gpr137bb, gpr143, gusb, hexb, hps6, hspa8, ifi30a, ifi30b, il1b, itm2cb, kcmf1, kcnk6,
kics2, klhl22, kxd1, lamp1b, lamp2, lamp3, lamp5, lamtor1, lamtor2, lamtor3, lamtor4, lamtor5, laptm4a, laptm5, litaf, litafd, lmbrd1, man2b1, man2b2, mapkap1, marchf1, marchf2, marchf8, mcoln1a, mcoln1b,
mcoln3a, mcoln3b, meak7, mfsd1, mfsd8, mhc2d4b, mhc2d8.35a1, mhc2d8.35b2, mhc2d8.46a, mhc2dbb, mhc2dga, mhc2dhb, mios, mlst8, mtor, naga, ncoa4, neu3.5, npc2.1, nprl3, osbpl10a, osbpl10b, osbpl11, p2rx4a, pcsk9,
pde1ca, pdgfrb, pip4k2ab, pip4p1a, pip4p1b, pip4p2, plaat1, pld3, plekhm1, ppt2a.1, ppt2a.3, ppt2b, prcp, psap, rab44, rab9b, rasef2, rb1cc1, rbm47, rnaset2, rnf152, rnf167, rptor, rragcb, rragd,
sar1aa, scarb2b, scarb2c, seh1l, sftpba, sftpbb, sgsh, si:ch1073-513e17.1, si:ch211-202h22.7, si:ch211-202h22.8, si:ch211-202h22.9, si:ch73-226l13.2, si:dkey-13a21.4, si:dkeyp-75b4.8, sidt2, slc11a2, slc12a9, slc15a4, slc17a5, slc17a9a, slc2a6, slc30a2, slc30a4, slc37a3, slc38a7,
slc38a9, slc39a14, slc46a3, slc48a1a, slc48a1b, slc66a1, slc7a11, slc7a14a, smpd1, smurf2, snapin, snx14, snx16, sort1a, sort1b, spag9a, spag9b, spns1, sppl2b, srgn, syt7a, syt7b, tbc1d7, tecpr1a, tial1,
tmem106a, tmem106ba, tmem106bb, tmem163a, tmem163b, tmem175, tmem192, tmem44, tmem45b, tmem79a, tmem79b, tmem9, tmem97, tpcn1, tpp1, trim23, trip10a, trip10b, tsc2, tspan1, tspan34b, vamp7, vma22, vopp1a, vopp1b,
vps18, vps33a, vps33b, vps39, vps41, wdr24, wdr45b, wdr48a, wdr48b, wdr81, wwox, zgc:91968, zmp:0000001006, znrf1, znrf2b

GO term: lytic vacuole
A vacuole that is maintained at an acidic pH and which contains degradative enzymes, including a wide variety of acid hydrolases.
Identifier: GO:0000323
Parent terms: is a vacuole
Child terms with annotated genes: lysosome (240); lytic vacuole membrane (160)
